Organism: Homo sapiens
Source: RegNetwork

Targets (284):
ABL1, ACADSB, ACTB, AIF1L, AKAP11, ALDH4A1, ANKFY1, ANKRD13C, ANKRD13C-DT, ANKRD30BL, ARF3, ASXL1, ATF2, ATP5PB, BANP, BCR, BTBD10, BZW1, C1QTNF5, C6orf89, CAND1, CCDC116, CCT8, CD79A, CDC20,
CDC5L, CDK12, CEACAM21, CEACAM5, CEACAM6, CES1, CFAP70, CHAF1A, CIAPIN1, CIP2A, CNFN, COASY, COQ9, COX11, COX7B, CRKL, CROCCP2, CUTALP, CXCL16, CYB5D1, DARS1, DCAF16, DCAF6, DCTN2, DENR,
DHFR2, DHRS2, DNAJC27, DRC4, DZIP3, ECHS1, EGR1, EIF4A3, EPB41L2, EPCIP-AS1, ERCC6L2, ERGIC2, ETFB, EZH2, FAM135A, FASTKD2, FBXW4P1, FCER2, FGFR1OP2, FGL1, FIBCD1, FUBP1, GGA3, GLTPD2, GMPPA,
GOLM2, GORASP2, GP1BA, GP1BB, GPATCH3, GRHL3, GRK4, GRWD1, HASPIN, HERC1, HNRNPH3, HSBP1, HSPA4, IKZF5, INTS13, IREB2, IRX4, JPH4, KBTBD6, KIAA1191, LAMC3, LAMP1, LRG1, LRPPRC, LRRC28,
LRSAM1, LSM3, LUC7L2, MAD1L1, MAK16, MALAT1, MAP10, MAP2K2, MAPK1, MAPK14, MARCHF7, MAU2, MBTPS1, MDH1B, MDH2, MED1, MED22, METTL16, MGME1, MICOS10, MLX, MMS22L, MRPL57, MRPS7, MST1P2,
MTRNR2L1, MTRNR2L2, MTRNR2L8, NAA35, NAA38, NANP, NBPF1, NCAPG, NCOA4, NDUFA7, NEAT1, NKTR, NLE1, NOL11, NOL9, NOP14, NSUN3, NUDT3, NUP214, OFD1, PAXBP1, PBLD, PFKFB2, PFN1, PI4KA,
PMF1, PNN, POLDIP3, POLR1C, POLR2E, POP7, PPCDC, PPIL2, PPIP5K2, PPP2R5C, PPP4R3B, PRAME, PRAME-AS, PRDX1, PRKCB, PSMD5, PTPN4, PUF60, QRFP, QRICH1, RAB36, RBM15, RBM39, RC3H2, RCC1,
RFC5, RIPOR3, RNF167, RNU11, RNU12, ROCK1P1, RPL10A, RPL12, RPL13A, RPL13AP5, RPL17, RPL23A, RPL26, RPL7A, RPS11, RPS15A, RPS19, RPS2, RPS28, RPS6, RPS7, RSPH1, RSPH14, RUNX3, RXRB,
SCAMP5, SDF2L1, SEPTIN7, SF1, SKA3, SLC15A4, SLC25A11, SLC26A8, SLC39A7, SLX4IP, SMG5, SNAP29, SNHG3, SNHG9, SNORA65, SNORA78, SNORD1A, SNORD1B, SNORD1C, SNORD32A, SNORD33, SNORD34, SNORD35A, SNORD35B, SNX5,
SP5, SPAG16, SPDL1, SRRT, SRSF10, SSMEM1, STRIP1, STX5, STXBP4, STYXL1, SUGP1, SUPT5H, TEX15, THADA, THAP1, THAP2, THAP7, THAP7-AS1, THY1, TIPIN, TM4SF5, TMEM18, TMEM209, TMEM79, TMEM88,
TNRC6B, TOP3B, TRAPPC2, TRIM48, TRIM50, TSPYL6, TTC32, TUBBP5, TUBGCP5, UBE2D3, UHRF2, UNC45B, UPK1B, WASH8P, WDR73, WDR74, WDR77, XPC, YDJC, YIPF3, YOD1, YPEL1, ZBED11, ZCCHC7, ZFC3H1,
ZFP91, ZFP91-CNTF, ZNF280A, ZNF280B, ZNF341, ZNF346, ZNF595, ZNF718, ZZZ3

Regulator: ZBTB33 (zinc finger and BTB domain containing 33)
